# Craniofacial Anomalies and Anterior Segment Dysgenesis Syndrome

Organism: Rattus norvegicus
Source: Rat Genome Database disease ontology annotations
Evidence codes: ISO sequence orthology

Genes annotated directly (1):
- Vsx1 (visual system homeobox 1): ISO from OMIM; ISO from ClinVar PMID:11978762

Identifier: DOID:9000682
Synonyms: CAASDS
Parent terms: is a anterior segment dysgenesis; is a syndrome; is a Eye Abnormalities; is a Craniofacial Abnormalities
